Gene group: Lyases (LYA)
Species: Drosophila melanogaster
Database: FlyBase gene groups
Identifier: FBgg0000808
Parent terms: subgroup of Enzymes (ENZ)
Child terms with annotated genes: Carbon-halide lyases (CHALYA) (1); Ferrochelatases (FECH) (1); Carbon-carbon lyases (CCLYA) (35); Carbon-oxygen lyases (COLYA) (51); Carbon-sulfur lyases (CSLYA) (4); Carbon-nitrogen lyases (CNLYA) (11); Phosphorus-oxygen lyases (POLYA) (30)

Carbon-halide lyases (CHALYA) (1):
GstD1

Ferrochelatases (FECH) (1):
FeCH

Carbon-carbon lyases (CCLYA) (35):
Sply, Uxs, CG5793, Paics, Gad1, b, phr, Coq4, SamDC, CG1486, Dera, Odc1, Cyp4g1, Tdc1, Shmt, CG5618, CG10184, Pisd, r-l, GC, Mocs1, Ddc, Hdc, phr6-4, Odc2,
Hmgcl, Mvd, Tdc2, Ppcdc, amd, Pepck1, Urod, Pepck2, Ald1, Hacl

Carbon-oxygen lyases (COLYA) (51):
- AlkB (AlkB)
- CAH1 (Carbonic anhydrase 1)
- CAH13 (Carbonic anhydrase 13)
- CAH14 (Carbonic anhydrase 14)
- CAH15 (Carbonic anhydrase 15)
- CAH16 (Carbonic anhydrase 16)
- CAH2 (Carbonic anhydrase 2)
- CAH3 (Carbonic anhydrase 3)
- CAH4 (Carbonic anhydrase 4)
- CAH5 (Carbonic anhydrase 5)
- CAH6 (Carbonic anhydrase 6)
- CAH7 (Carbonic anhydrase 7)
- CAH8 (Carbonic anhydrase 8)
- CAH9 (Carbonic anhydrase 9)
- CAHbeta (Carbonic anhydrase beta)
- CARPA (Carbonic anhydrase-related protein A)
- CARPB (Carbonic anhydrase-related protein B)
- Cbs (Cystathionine beta-synthase)
- CG11134 (uncharacterized protein)
- CG14881 (uncharacterized protein)
- CG2794 (uncharacterized protein)
- CG6984 (uncharacterized protein)
- CG8745 (uncharacterized protein)
- CG8778 (uncharacterized protein)
- Echs1 (Enoyl-CoA hydratase, short chain 1)
- Eno (Enolase)
- Fum1 (Fumarase 1)
- Fum2 (Fumarase 2)
- Fum3 (Fumarase 3)
- Fum4 (Fumarase 4)
- Gmd (GDP-mannose 4,6-dehydratase)
- Hacd1 (3-hydroxyacyl-CoA dehydratase 1)
- Hacd2 (3-hydroxyacyl-CoA dehydratase 2)
- HIPP1 (HP1 and insulator partner protein 1)
- Irbp (Inverted repeat-binding protein)
- Irp-1A (Iron regulatory protein 1A)
- Irp-1B (Iron regulatory protein 1B)
- mAcon1 (Mitochondrial aconitase 1)
- mAcon2 (Mitochondrial aconitase 2)
- Mfe2 (peroxisomal Multifunctional enzyme type 2)
- Mtpalpha (Mitochondrial trifunctional protein alpha subunit)
- Naxd (NAD(P)HX dehydratase)
- Nthl1 (Nth-like DNA glycosylase 1)
- Ogg1 (8-oxoguanine DNA glycosylase)
- Pbgs (Porphobilinogen synthase)
- Pcd (pterin-4a-carbinolamine dehydratase)
- PolQ (DNA polymerase theta)
- pr (purple)
- RpS3 (Ribosomal protein S3)
- Uros1 (Uroporphyrinogen III synthase 1)
- Uros2 (Uroporphyrinogen III synthase 2)

Carbon-sulfur lyases (CSLYA) (4):
Cchl Cth Glo1 Kyat

Carbon-nitrogen lyases (CNLYA) (11):
- Pal1 (Peptidyl-alpha-hydroxyglycine-alpha-amidating lyase 1)
- Srr (Serine racemase)
- Tina-1 (Troponin C-akin-1)
- Argl (Argininosuccinate lyase)
- CG4306 (uncharacterized protein)
- Pal2 (Peptidyl-alpha-hydroxyglycine-alpha-amidating lyase 2)
- Adsl (Adenylosuccinate lyase)
- CG2540 (uncharacterized protein)
- CG2811 (uncharacterized protein)
- CG10365 (uncharacterized protein)
- CG32196 (uncharacterized protein)

Phosphorus-oxygen lyases (POLYA) (30):
Ac76E, CG32301, Gyc88E, Tsen34, CG31183, rut, Gycalpha99B, Tsen2, ACXB, Gycbeta100B, CG42637, CG3216, Mocs1, CG43373, ACXC, CG32305, ACXA, CG33958, Gyc32E, Ac78C, Gyc76C, Ac3, CG34357, RNaseX25, Ac13E,
ACXD, ACXE, Gyc89Db, CG10738, Gyc89Da
